Organism: Candida tropicalis MYA-3404
Source: Gene Ontology annotations
Aspect: biological process
Evidence codes: IEA electronic annotation

Genes annotated directly (2):
- VPH2 (Vph2p): acts upstream of or within, IEA
- CTRG_00119 (H(+)-transporting V0 sector ATPase subunit d): acts upstream of or within, IEA

GO term: vacuolar proton-transporting V-type ATPase complex assembly
The aggregation, arrangement and bonding together of a vacuolar proton-transporting V-type ATPase complex, proton-transporting two-sector ATPase complex that couples ATP hydrolysis to the transport of protons across the vacuolar membrane.
Identifier: GO:0070072
Parent terms: is a proton-transporting V-type ATPase complex assembly
